# Echocardiography

Organism: Homo sapiens
Source: Enrichr library PhenGenI Association 2021
Set type: genes mapped to variants associated with a trait
Resource: https://www.ncbi.nlm.nih.gov/gap/phegeni

Genes (907):
RNA5SP144, B3GLCT, LMO3, LINC01139, LOC101928415, RNA5SP484, CPNE4, GUCY1B2, RAC1P5, KCNS3, ZNF536, LTV1P1, FOXL1, CCDC34P1, ERICH1, PRR15, SLIT2, ATP10B, LOC100996770, IL18R1, DNAJA1P4, RPL10P1, LOC101929563, PGAM5P1, ARPP21,
CRISPLD1, DDX6P2, RNA5SP264, RNA5SP348, NXT1, RPL31P41, TRAPPC2P2, RPS2P38, TRE-CTC4-1, RNA5SP102, LMTK2, VCX2, CASP12, GUCY1A2, SH3GL2, NR2F2-AS1, AKR1E2, TRIQK, CYRIA, UBE2L1, ATG4C, MGAT4C, EPHA5, NTF3, EPHA4,
CDH9, RPL23P6, ACSBG2, MAGEA13P, LINC00583, TSPAN8, CRPPA-AS1, COL11A1, TSG1, LHFPL1, RNF212B, CCDC3, ZCCHC13, HMGN1P31, LINC01247, SIX1, RASSF6, LINC00276, SLC1A7, OR5BL1P, ADARB2, ACVR1C, TRI-AAT5-4, ZNF648, LOC101927587,
MIR3659, LOC102723321, LINC00838, EFNA5, B3GALT1, RPS17P2, GABRB2, MID1, SPATS2L, DPYD, SHC4, G2E3, FERD3L, SIRPB3P, LOC101929710, SLC8A1-AS1, PCYT1B, LINC00993, EREG, SLC10A1, SLC12A2-DT, IMPDH1P4, FMN2, ARHGEF38, FTLP4,
CCR3, NAV3, PDE4B, ECI2, SLC24A3, COPS5P1, DLEU7, LINC00520, CACNG4, RPL7L1P4, CYLC2, LINC01233, EEF1A1P37, RPL36P1, NPSR1-AS1, HMGB3P23, MYT1L, DARS1-AS1, ZNF780B, LINC01235, KLHL4, SPANXN4, GPATCH2, TBC1D32, CTAGE12P,
LINC00877, LINC02817, AOAH, NPY2R, LINC02694, MGC12916, SYNE1, COL21A1, KLF12, DNASE1L3, RPL35AP15, LOC101927676, MAPRE1P2, RPL29P6, MRPL49P2, DLG2, LOC101928940, MIR4275, YWHAZ, ZNF646P1, VN1R86P, RPS6P4, MIR942, SLC36A1, EEF1A1P27,
MIR5580, CDC42P6, RPL21P17, SRSF10P2, NCOA4P1, TRI-AAT12-1, YWHAQP9, ATP10A, SLC31A2, TRPC4, MRPS33P4, RPL5P17, PCDH8P1, QKI, SUMF1, BCL2, ANKRD7, GPD2, ATP8A2P1, SLC35F3, PIK3C3, MAGEC2, SYT14, SRPX2, AKIRIN2,
LINC01550, RPL39P30, CRBN, SNCAIP, CYCSP17, PPIHP2, CFAP44, PMEPA1, SYF2P1, IQCJ-SCHIP1, UBE2Q2P10, MIR548AB, PROK2, TANC1, MS4A7, SIRPA, CYP2C19, H2BC16P, OTX2P1, GALM, PID1, SNAI2, NUDT12, PCDH15, DOK6,
SEMA3A, LINC02393, HIPK3, GABRB1, THSD7B, RNA5SP69, CNBD1, HNRNPA1P36, NPM1P36, PRKD1, DAB2, RPS18P12, PYDC2, MMS22L, RRM2B, LINC00939, SNORD14E, RPS29P13, C11orf87, PLXDC2, CSMD3, KRT18P38, MIR4268, LINC00705, VCX3B,
LINC00161, TARS2P1, FAM135B, LINC02915, ELL2P2, IPO8, OSTF1, KCNK9, ARRDC4, MTND2P30, GPC5, VENTXP7, PNLIPRP2, PTPN3, MIR4300, NLGN4X, LINC02089, MIR921, RPRD2, FABP3P2, LHX5, RPS27P18, RPL36AP23, RPL26P5, ELL2P4,
C14orf39, LINC00964, MIR4675, ATP5PBP4, OR7H2P, LARP1BP1, GRIN3A, NIBAN1, GBF1, LOC101927282, YWHAZP2, KCNH5, LSM8, PGBD3P1, KIAA1328, SOSTDC1, LOC101928964, NACAP2, STXBP5-AS1, MSC, NTAN1P3, UBE3A, PTPRK, MIR7849, ATP6V1G1P5,
NEGR1, CACNA2D1, ARHGEF38-IT1, MAFB, WNT9B, WAS, ANKH, CHD7, OR52H1, RPL7P22, HNRNPA1P24, POLR1F, CACNA1E, PRKCE, ASTN1, SGCD, CRIPT, CST13P, SMARCE1P4, CASC9, ATP6V1G1P7, ERBB4, FGF12, GPC6, SLC25A5P9,
ACACB, UBBP1, LUZP4, GTF3AP6, RPL35P3, CTIF, HS1BP3-IT1, VGLL2, PTCHD1-AS, FLJ46284, EFCAB11, INPP4B, JKAMP, DCP1A, RNA5SP30, HNRNPR, LRFN5, LRMDA, RHOB, HS3ST3A1, CUL1P1, LINC01242, NCSTNP1, NANOGP4, TLN2,
HNF4G, GLRA2, TRPM3, CCDC91, MIR891A, RPL23AP22, ZFYVE9P1, FLJ33581, FRK, DLGAP1, MRPS21P6, GTF3AP4, TXNDC2, CTNNA3, WT1, LEPR, ME2P1, RPS2P48, IL18RAP, GCC1, UQCRC2P1, RPL31P32, CLVS1, R3HDM2P2, AGPS,
COPS8P1, SERPINB13, MDH1B, NFIA, EIF2S2P7, LOC101927874, FAM169BP, KCNB2, NHSL1, MACROD2, EGFLAM, CISD1P1, KRT71, CDH20, TINAG, RTP4, LIMA1, ARHGAP44, ZNF800, CYP7B1, CACNA2D4, COX6A1P1, ALDH1L1, ACTBP14, TTF2,
SLC35B3, GPHN, SRGN, OR4D10, PRICKLE1, MSNP1, SMUG1P1, MIR944, LAMA2, HIGD1AP18, RPL30P6, CYP2C18, UBQLN4P2, RPL21P16, MIR548Q, DMGDH, DOK5, ETV6, CHORDC2P, RNA5SP349, MAPK6, HK2, RGS12, GJA5, HSPE1P1,
HECTD2, ATF1P1, SLC2A13, SLC4A1APP2, RPS3AP46, B3GNT6, USP46, RPL36AP17, RNA5SP478, LSP1P3, HBD, LRP11, ZNF462, RPL17P14, MIR3924, RPS11P1, IKZF2, R3HDM2P1, MIR625, SLEAR, VN1R110P, NEIL3, MIR4302, LDHAP3, CRPPA,
CCT3P1, CCL1, ASS1P10, LINC00466, TBX18, GALNT13, TUBBP9, PRDM5, JAKMIP3, EXOC5P1, RPS3AP9, PLS3, CLNS1AP1, MIR4424, HDGFL1, MIR8062, GMDS, TMEM132B, RPS6P26, TMEM232, FBXO33, ABCA4, HIBADH, CHRNA5, PTMAP8,
DUSP10, RNF111, PLXNA4, LINC01111, DNAJA1P5, FMO7P, SCFD1, HIGD1AP2, RPL6P25, COL12A1, HS6ST3, GSN, SMIM30, HECTD2-AS1, ARHGAP24, DNAH9, PKIA, AMD1P1, LMCD1-AS1, COXFA4, CNTN1, PAPPA, LINC00924, SLC1A2, GALNT14,
SMCO2, MSH3, LINC00618, SAR1AP3, DAPK1, KRT4, RPS27P4, STEAP2-AS1, LIN28AP3, C6orf118, RPL31P42, PAPSS1, ABHD17C, RPS26P10, SPACA1, ADD1, TNFSF11, SLITRK4, ABCB11, CSMD1, IGBP1P5, GRIK4, MIR4329, CXCL8, HSPA8P8,
PPP1R3A, HMGN2P24, LOC728755, RPL29P18, OTUD7A, P3H2, MYRIP, CCDC171, VENTXP4, DGKB, HMGN1P11, GAREM1, ZNF569, AHCYP5, VSTM4, ZWINT, RFC3P1, POM121L12, ITGA4, LINGO2, RPL21P47, LINC00578, NRG3, C4orf36, ABLIM3,
OXCT1, LOC728613, AIG1, ATF2, THUMPD2, SLC39A9, VAT1L, HMGB1P46, RNA5SP486, TRPC5, ABCB5, NACAP9, SIPA1L2, RPL30P8, BIN2P2, LINC00907, RBFOX1, RPA2P2, HMGB1P20, ATP5MC3, KRT18P33, RPLP0P7, PPARGC1A, POLR3G, VEGFC,
CACNB2, ABRA, RCN1, DEFB122, GCM1, RNF19A, SLC6A15, LINC00343, SUMO2P4, LINC00951, BRIP1, RBBP4P6, CNTN4, LMBRD1, CDH2, EIF4E2, JAZF1, HTR1A, SEPHS1P7, CENPP, MIR4666B, MEOX2, ITPRID1, ACAA2, RPSAP34,
ITGA6, SORCS1, WDR7, NOL4, RPL7P45, OSR1, AHR, RPS26P24, UTRN, KCNIP4, CDH6, KIAA1549L, CPM, TCL6, MGC34796, PFDN4, LRGUK, ERP29P1, TSHZ3, LEF1-AS1, PTBP2, PPP1R9A, ANKRD44, EPHA7, LOC101929320,
COL22A1, E2F7, MRPL40P1, LINC00290, ZMYND11, CYP2C9, LINC00709, POU4F2, SNX16, TUSC1, LUZP2, LARP7P4, RASSF8, PTPRD, RPL23P10, RPS26P2, HIRA, MTND5P3, HNRNPA1P4, GADL1, ARIH2P1, RPS23P2, MIR6078, PCDH18, RPS15AP4,
CNIH3, SPHKAP, B3GALT2, CASC17, GLIS1, TMEM131L, LOC101927741, RPS28P7, C3, ISCA1P6, CNTN6, CYTIP, RNA5SP299, ERH, RPS6P24, HAO2, SST, RNU7-34P, PTPRT, OR9Q2, SEMA3C, MCIDAS, ELAC2, SNRPEP8, PDHA2,
RPS3AP52, RPS25P4, NPM1P9, SCARNA27, PCGEM1, SYTL4, LSM1P1, PDE4D, SGCZ, RNA5SP173, COXFA4P2, NXT1P1, RNA5SP356, CYCSP14, MIR147A, GRIK2, LOC101928989, TRT-AGT6-1, SIX6, MMP16, HNRNPA1P47, RPL18P1, LRRC3B, LINC01191, NPAP1,
LETR1, ARHGAP29, MIR4719, TMEFF2, IL1RAPL1, RPL35AP37, PPP1R2C, RNU6ATAC3P, ZFYVE9P2, CLEC12A, INTS6L, CLYBL, NHLRC3, MIR2113, RPS27P21, VRK2, PSMC1P11, PER3P1, MNS1, ESRRG, RAB14, TMCC1P1, GRM1, ATP5MC2P2, MESTP4,
PPIGP1, LINC01492, VAPA, PSMA6P4, MIR5680, RTN4IP1, GIN1, RPL7AP58, RPL34P26, TMEM132E-DT, RAD17P1, ANKRD2, MTND2P7, TMEM71, RAB3B, HMOX2, HBBP1, MRRFP1, ACSBG1, RPL23P11, PPDPFL, DSCAM, TXNL1P1, H2BC15, HSPE1P20,
DAOA-AS1, IGSF11, DLGAP5, RPL32P9, MIR8081, HNF4GP1, PKN2, CADPS, TDGP1, LINC00992, FAP, LINC00607, MON1B, PGBD4P4, CRNN, HIVEP3, ACER3, MAP9, SNCAIP-AS3, LINC01085, C16orf95, RPL37P5, TGFBR2, MTR, RDH14,
RPL36AP26, RP1, ZNF366, SSTR1, BRINP1, AASDHPPT, LOC101926983, RNA5SP205, LDAH, RPL18AP17, GALC, RPS27AP11, MIR4532, RNA5SP229, RPSAP4, ACBD6, CYP2C115P, KIF26B, LDB2, HNRNPH1P2, RPS15P6, EIF3KP1, PRELID2, ZNF385D, MPP7,
SRIP1, MAGI2, ZFAT, CADPS2, HMGN2P36, RAD23BP2, TENM1, HNRNPA1P57, ADGRG2, PFKP, KAZN, RPL29P17, WASHC4, FLJ20712, RPL31P31, CST8, SERPINA13P, RNA5SP32, XKR4, SOCS5, C1orf94, PIK3R1, SCHIP1, PRDM1, SNRPN,
KLF6, LINC00494, LINC00693, TMSB4XP3, PTH, RALYL, RAB9BP1, PURPL, ATG3P1, RPL7AP61, LOC90768, ISCA1P1, SILC1, DLEU1, STYK1, ROR2, EDIL3, ID4, FAHD2P1, FLRT2, KCNA4, PRL, MS4A6E, KIAA1958, PXDNL,
RPL21P59, ELF5, TMEM163, EIF4ENIF1, MIR449C, LINC01152, MIR4652, CHRM3, RAP1A, LINC00701, EGFLAM-AS4, KRT5, TAFA2, AFTPH, GRM7, SPATA18, MTND2P31, LOC101928269, FCRL5, TOMM22P6, RPL37P21, BRINP3, SLC25A5P8, RPL22P7, IGFBP7-AS1,
IZUMO3, EYS, SLCO5A1, LINC00613, MTMR2, STARD4-AS1, RPS27P17, ZNF280D, SYNPO2, TTC6, BCAS1, PELI2, TUBB6P1, CYCSP52, LINC00351, MIR548AG1, ZNF703, GLRX5, ATF6, RPL24P9, PDE10A, CICP17, PART1, RNA5SP291, LOC101927026,
LINC00314, RPL6P2, NTRK2, FSTL5, UPRT, MIR4778, PIK3C2B, RFC1, MYOZ2, MIR5007, JPH1, POM121L3P, TPT1P14, SERPINB12, CSNK2A2, ATXN7, HSPA8, PTMAP5, TNRC6B, OR1C1, STK31, RPL3P12, CHST9, KRT3, TDRP,
CNTNAP2, OR52V1P, CROCCP1, RAD51B, EHF, LINC01234, CCDC50
